# PMC7407580 F1

Organism: Homo sapiens
Source: Enrichr library PFOCR Pathways 2023
Set type: genes read from a pathway figure of a published paper
Resource: https://pfocr.wikipathways.org/

Genes (9):
CCL4, MSC, CCR5, CCL3, CCL5, MMP9, STAT3, CCL8, MMP2

Study: PMC7407580
